Phenotype: normal protein localization to chromatin at 3' end of RNA polymerase II-transcribed genes during mitotic metaphase
Species: Schizosaccharomyces pombe
Database: PomBase single-locus phenotype annotations
Description: A cell phenotype observed in the vegetative growth phase of the life cycle in which the distribution of a protein localized to chromatin at the 3' ends of genes that can be transcribed by RNA polymerase II is normal (i.e. indistinguishable from wild type) during metaphase of the mitotic cell cycle.
Identifier: FYPO:0007738
Synonyms: normal protein localisation to chromatin at 3' end of RNA polymerase II-transcribed genes during mitotic metaphase; normal protein localization to chromatin at 3' end of RNA polymerase II-transcribed genes during metaphase during vegetative growth; normal protein localization to chromatin at 3' end of RNA polymerase II-transcribed genes during metaphase of mitotic cell cycle; normal protein localization to chromatin downstream of RNA polymerase II-transcribed genes during mitotic metaphase
Parent terms: is a normal protein localization to chromatin at 3' end of genes

Genes whose perturbation gives this phenotype (1):
- exg1 (cell wall glucan 1,6-beta-glucosidase Exg1): exg1-WT-inverted (fusion_or_chimera, Not assayed or wild type, Chromatin immunoprecipitation experiment) PMID:33771877
